BRCC3
Homo sapiens, miEAA, NPInter mature

microRNAs (23):
hsa-miR-103a-2-5p, hsa-miR-105-3p, hsa-miR-1226-3p, hsa-miR-1248, hsa-miR-1264, hsa-miR-140-3p, hsa-miR-142-3p, hsa-miR-16-1-3p, hsa-miR-188-3p, hsa-miR-1910-5p, hsa-miR-192-3p, hsa-miR-193b-3p, hsa-miR-204-5p, hsa-miR-211-5p, hsa-miR-217-5p, hsa-miR-218-1-3p, hsa-miR-323b-3p, hsa-miR-377-3p, hsa-miR-4326, hsa-miR-502-3p, hsa-miR-625-3p, hsa-miR-627-5p, hsa-miR-875-3p
